Organism: Homo sapiens
Source: Enrichr library Rummagene signatures
Set type: gene sets mined from supplementary tables of open-access papers
Resource: https://rummagene.com/

Labelled down (19):
FABP3, RPSA, APOE, COL5A1, RPSA2, YWHAZ, MMP2, GPX1, ATP1A1, PSMD4, MYH7, DCN, AKR1B1, MAGED1, TPM3, LDHB, CA3, CPE, CDK4

Gene set: PMC3102668-pone.0019774.s021.xls-LR4 Vs LR3-down Regulation-Pig Gene Symbol
Study: PMC3102668
